Set: transcriptional activator activity, RNA polymerase II core promoter proximal region sequence-specific binding (GO:0001077)
Species: Caenorhabditis elegans
Database: WormEnrichr library GO Molecular Function 2018
Set type: genes annotated to a Gene Ontology molecular function

Genes (26):
- lag-1 (Suppressor of hairless protein homolog)
- ceh-49 (One cut domain family member)
- egl-5 (Homeobox protein egl-5)
- ces-2 (Transcription factor ces-2)
- sam-10 (Single-stranded DNA-binding protein homolog sam-10)
- end-1 (GATA-type domain-containing protein)
- camt-1 (Calmodulin-binding transcription activator homolog 1)
- unc-3 (Transcription factor unc-3)
- cec-10 (Chromo domain-containing protein)
- zip-6 (BZIP domain-containing protein)
- zip-7 (BZIP domain-containing protein)
- ceh-39 (Homeobox protein ceh-39)
- elt-3 (Transcription factor elt-3)
- nhr-6 (Nuclear hormone receptor family member nhr-6)
- egl-18 (Putative transcription factor egl-18)
- elt-2 (Transcription factor elt-2)
- elt-1 (GATA-type domain-containing protein;Transcription factor elt-1)
- elt-6 (Transcription factor elt-6)
- elt-7 (Transcription factor elt-7)
- ceh-48 (One cut domain family member)
- elt-4 (putative transcription factor elt-4)
- end-3 (GATA-type domain-containing protein)
- ceh-21 (Homeobox protein ceh-21)
- unc-30 (Homeobox domain-containing protein;Homeobox protein unc-30)
- atf-8 (BZIP domain-containing protein)
- ceh-38 (Homeobox protein ceh-38;One cut domain family member)
